Transcription factor: MEF2A (myocyte enhancer factor 2A)
Species: Homo sapiens
Database: ChEA3 tissue library, prostate
Content: genes co-expressed with the factor in samples of this tissue

Co-expressed genes (300):
LRCH1, RORA, MTMR10, FOXO1, MYO9A, MARF1, MAML2, SMG1, RESF1, CHD9, KLF12, SMAD4, CEP95, UACA, CYLD, LHFPL6, HIPK3, CCSER2, WSB1, PIAS1, SLMAP, PARVA, PGR, CPED1, LPP,
KMT2A, ATF7IP, TRIM13, ARIH1, PPP1R12B, ITGA1, CLEC2D, IL6ST, RIMKLB, USP53, TACC1, TCF4, DMTF1, CHD2, N4BP2L2, GPM6B, VPS13C, MRTFB, GPATCH2L, DDX17, RNF152, NFAT5, ERC1, PLAGL1, PELI2,
MACF1, MED13L, SOS1, SLF2, PALLD, ZNF10, PLEKHA5, APOL6, GOLGA8N, ABCA5, ANKRD12, RGPD6, AKAP13, INO80D, TCF12, PHC3, AKAP11, PDE5A, PBX1, BCL2, LPAR6, RP11-437B10.1, ZNF292, DOCK9, RBM26,
ATXN7, ZEB1, AHNAK, TAB2, GPR18, NIPBL, HOOK3, TAB3, LRP6, FMNL3, GPR183, ZNF655, CREBRF, RBFOX2, TCP11L2, MSRB3, TNRC6A, HELZ, SORBS1, MPDZ, FBN1, NHSL2, ATXN1, MAP3K2, PARP11,
REL, TPM1, REV3L, STX7, SECISBP2, DDR2, SYNE2, PRKCH, RUFY3, TPM4, ARHGAP17, SLC2A3, PHACTR2, SETBP1, BRD7P4, FBXO32, LDLRAD4, RALGAPA1, MEIS1, BRWD3, UTY, ARHGAP12, BACH1, TAS2R30, ZFC3H1,
PIEZO2, ZFP3, PCF11, BLTP1, AC092881.1, ATM, INTS6, DACT1, GAB1, ZBTB20, ZEB2, TIMP3, USP34, ASH1L, NHLRC2, BRAF, NHLRC3, KLF3, SVIL, NPIPB4, RP11-274B21.1, TET2, N4BP2L1, CFLAR, ABI2,
AGO3, TTBK2, ARHGEF12, GPCPD1, SYTL4, VPS36, SLC68A2P, RP11-347C12.1, FILIP1L, PLEKHA1, WDFY2, SYNPO2, EFCAB13, PNISR, VMP1, SH3D19, NPIPB9, SMG1P3, SMAD2, ARID5B, FBXL20, GFRA1, RC3H1, CREBBP, ETV6,
SYNE1, ABCA8, ARID1B, LRRC37A3, OMG, INSYN2A, SNX1, NF1, DIXDC1, MDM4, BPTF, NKTR, BAZ2B, CNTN1, MORC3, ZNF704, BBIP1, RUNX1T1, SMG1P1, TSHZ2, DMD, DENND4A, PICALM, IGF1, GNAQ,
RALGAPB, PIBF1, DAAM1, DIO2, MON2, ABCA6, FER, RSF1, KMT2E, AFF1, TCF7L2, NOTCH2NLA, PREX2, LRRK2, GPRASP1, DST, DOP1A, SETX, PCSK7, ECM2, ARL17B, PTPN21, ZNF641, HERC1, NFIA,
ATXN2, EVI2A, TRIM44, TVP23C, KANSL1, CARINH, KDM7A, RBMS3, PZP, MBD5, AOPEP, STARD9, EPC1, CEP290, BTRC, CD302, XRN1, MYOCD, NBEA, LRRTM2, ALG13, BRD10, RBM39, PCNX1, ACSS3,
CBLB, PLXDC2, SHPRH, LYST, KCTD10, RNF169, EZH1, SMARCA2, KRABD5, ZNF407, DDX18P1, ZNF224, NEDD4, PRKY, SLIT2, OGT, ITPRIPL2, DZIP1, CSPG4P12, ANO6, GSAP, DDX3P1, TMEM106B, FNBP4, TMEM220,
GOLGA4, ZNF33A, DIS3, BOD1L1, GRK3, GCC2, MPV17L, RICTOR, TP53BP1, PHLDB1, AC073333.1, LACC1, FARP1, FNTA, LUC7L, EP300, NEDD9, ZNF280D, MFSD1P1, CACNA1C, COG3, KIAA1217, FAT4, EPC2, CRLF3
